GO term: deoxynucleoside kinase activity
Species: Xenopus laevis
Database: Gene Ontology annotations
Description: Catalysis of the reaction: ATP + 2'-deoxynucleoside = ADP + 2'-deoxynucleoside 5'-phosphate.
Identifier: GO:0019136
Parent terms: is a nucleobase-containing compound kinase activity
Child terms with annotated genes: deoxyadenosine kinase activity (4); deoxycytidine kinase activity (5); deoxyguanosine kinase activity (5); thymidine kinase activity (3)
Aspect: molecular function
Evidence codes: IEA electronic annotation

Genes annotated directly: enables, IEA (5):
- dguok.L (deoxyguanosine kinase L homeolog)
- dck.1l.L (deoxycytidine kinase, gene 1 like L homeolog)
- dck.2.L (deoxycytidine kinase, gene 2 L homeolog)
- dck.S (deoxycytidine kinase, gene 1 S homeolog)
- dck.L (deoxycytidine kinase, gene 1 L homeolog)

Further genes annotated to more specific terms (3):
tk1.L tk2.S tpd52.L
